RNA Polymerase I Promoter Clearance
Homo sapiens, Harmonizome dataset Reactome Pathways 2014

Link: http://www.reactome.org/PathwayBrowser/#/R-HSA-73854
Set type: pathway

Genes (75):
CCNH, CDK7, CHD3, CHD4, EHMT2, ERCC2, ERCC3, ERCC6, GATAD2A, GATAD2B, GTF2H1, GTF2H2, GTF2H3, GTF2H4, H2AB1, H2AC14, H2AC18, H2AC20, H2AC4, H2AC6, H2AC7, H2AX, H2AZ1, H2BC1, H2BC11,
H2BC12, H2BC12L, H2BC13, H2BC14, H2BC15, H2BC17, H2BC21, H2BC26, H2BC3, H2BC4, H2BC5, H2BC9, H3-3A, H3C1, H3C15, H4C1, HDAC1, HDAC2, KAT2A, KAT2B, MAPK3, MBD2, MBD3, MNAT1, MTA1,
MTA2, MTA3, POLR1A, POLR1B, POLR1C, POLR1D, POLR1E, POLR1F, POLR1G, POLR1H, POLR2E, POLR2F, POLR2H, POLR2K, POLR2L, RBBP4, RBBP7, RRN3, TAF1A, TAF1B, TAF1C, TAF1D, TBP, TTF1, UBTF
